Human papillomavirus-18 E6 region messenger RNA (HPV-18 E6 mRNA)
Therapeutic Target Database, literature-reported target

Gene: HPV-18 E6 mRNA
Synonyms: HPV-18 protein E6 (mRNA); HPV-18 E6 (mRNA)
Class: mRNA target
Function: Acts mainly as an oncoprotein by stimulating the destruction of many host cell key regulatory proteins. E6 associates with host UBE3A/E6-AP ubiquitin-protein ligase, and inactivates tumor suppressors TP53 and TP73 by targeting them to the 26S proteasome for degradation. In turn, DNA damage and chromosomal instabilities increase and lead to cell proliferation and cancer development. The complex E6/E6AP targets several other substrates to degradation via the proteasome including host DLG1 or NFX1, a repressor of human telomerase reverse transcriptase (hTERT). The resulting increased expression of hTERT prevents the shortening of telomere length leading to cell immortalization. Other cellular targets including BAK1, Fas-associated death domain-containing protein (FADD) and procaspase 8, are degraded by E6/E6AP causing inhibition of apoptosis. E6 also inhibits immune response by interacting with host IRF3 and TYK2. These interactions prevent IRF3 transcriptional activities and inhibit TYK2-mediated JAK-STAT activation by interferon alpha resulting in inhibition of the interferon signaling pathway. Plays a major role in the induction and maintenance of cellular transformation.

Drugs by highest clinical status
Investigative: ISIS 2490
